# Human rhinovirus A10 1D

Organism: Homo sapiens
Source: Enrichr library Virus-Host PPI P-HIPSTer 2020
Set type: human proteins that interact, or are predicted to interact, with a virus or viral protein
Resource: http://phipster.org/

Genes (35):
- APP (amyloid beta precursor protein)
- ATM (ATM serine/threonine kinase)
- BAG3 (BAG cochaperone 3)
- BRCA1 (BRCA1 DNA repair associated)
- CD55 (CD55 molecule (Cromer blood group))
- CD8A (CD8 subunit alpha)
- CDK2 (cyclin dependent kinase 2)
- CSNK2A1 (casein kinase 2 alpha 1)
- EP300 (EP300 lysine acetyltransferase)
- FASLG (Fas ligand)
- FN1 (fibronectin 1)
- GRB2 (growth factor receptor bound protein 2)
- GSK3B (glycogen synthase kinase 3 beta)
- HSPA5 (heat shock protein family A (Hsp70) member 5)
- ICAM1 (intercellular adhesion molecule 1)
- ITGA4 (integrin subunit alpha 4)
- LILRB1 (leukocyte immunoglobulin like receptor B1)
- NPM1 (nucleophosmin 1)
- PFAS (phosphoribosylformylglycinamidine synthase)
- SFN (stratifin)
- SRC (SRC proto-oncogene, non-receptor tyrosine kinase)
- SRPK2 (SRSF protein kinase 2)
- STAT1 (signal transducer and activator of transcription 1)
- STAT3 (signal transducer and activator of transcription 3)
- SUMO2 (small ubiquitin like modifier 2)
- TRIB3 (tribbles pseudokinase 3)
- UBC (ubiquitin C)
- VARS1 (valyl-tRNA synthetase 1)
- VCAM1 (vascular cell adhesion molecule 1)
- YWHAB (tyrosine 3-monooxygenase/tryptophan 5-monooxygenase activation protein beta)
- YWHAE (tyrosine 3-monooxygenase/tryptophan 5-monooxygenase activation protein epsilon)
- YWHAG (tyrosine 3-monooxygenase/tryptophan 5-monooxygenase activation protein gamma)
- YWHAH (tyrosine 3-monooxygenase/tryptophan 5-monooxygenase activation protein eta)
- YWHAQ (tyrosine 3-monooxygenase/tryptophan 5-monooxygenase activation protein theta)
- YWHAZ (tyrosine 3-monooxygenase/tryptophan 5-monooxygenase activation protein zeta)
